Organism: Mus musculus
Source: MSigDB 2026.2.Mm, Mammalian Phenotype Ontology

Members (10):
- Tk1 (thymidine kinase 1)
- Rpgrip1l (Rpgrip1-like)
- Sec23b (SEC23 homolog B, COPII coat complex component)
- Ece1 (endothelin converting enzyme 1)
- Prdm16 (PR domain containing 16)
- Fgf10 (fibroblast growth factor 10)
- Sh3pxd2a (SH3 and PX domains 2A)
- Nkx2-3 (NK2 homeobox 3)
- Rxra (retinoid X receptor alpha)
- Muc19 (mucin 19)

Gene list: MP_ABNORMAL_SUBLINGUAL_GLAND_MORPHOLOGY
any structural anomaly of the small mucin-producing salivary glands in the floor of the mouth beneath the tongue, anterior to the submandibular gland
Exact source: MP:0004035
